pyruvate dehydrogenase E1 deficiency pathway
Homo sapiens, Rat Genome Database Pathway Ontology annotations

Identifier: PW:0001753
Parent terms: is a pyruvate decarboxylase deficiency pathway
Evidence codes: EXP inferred from experiment

Genes annotated directly: EXP from SMPDB (22):
- PDHB (pyruvate dehydrogenase E1 subunit beta)
- LDHAL6A (lactate dehydrogenase A like 6A)
- GRHPR (glyoxylate and hydroxypyruvate reductase)
- PCK1 (phosphoenolpyruvate carboxykinase 1)
- ACOT12 (acyl-CoA thioesterase 12)
- ACACA (acetyl-CoA carboxylase alpha)
- DLAT (dihydrolipoamide S-acetyltransferase)
- ALDH2 (aldehyde dehydrogenase 2 family member)
- ACAT1 (acetyl-CoA acetyltransferase 1)
- DLD (dihydrolipoamide dehydrogenase)
- AKR1B1 (aldo-keto reductase family 1 member B)
- ME2 (malic enzyme 2)
- ME1 (malic enzyme 1)
- PDHA1 (pyruvate dehydrogenase E1 subunit alpha 1)
- PC (pyruvate carboxylase)
- HAGH (hydroxyacylglutathione hydrolase)
- ACYP1 (acylphosphatase 1)
- GLO1 (glyoxalase I)
- ACSS2 (acyl-CoA synthetase short chain family member 2)
- MDH1 (malate dehydrogenase 1)
- LDHD (lactate dehydrogenase D)
- PKLR (pyruvate kinase L/R)
